Organism: Mus musculus
Source: Mouse Genome Informatics, Mammalian Phenotype annotations of single-gene genotypes

Genes whose perturbation gives this phenotype (25):
- Optn (optineurin): Optn<em1Hyua>/Optn<em1Hyua> PMID:35436991
- Aatk (apoptosis-associated tyrosine kinase): Aatk<tm1Shhi>/Aatk<tm1Shhi> PMID:22573681
- Als2 (alsin Rho guanine nucleotide exchange factor): Als2<tm1Garo>/Als2<tm1Garo> PMID:18558633
- Klc1 (kinesin light chain 1): Klc1<tm1Gsn>/Klc1<tm1Gsn> PMID:19420244
- Spast (spastin): Spast<M1Gri>/Spast<M1Gri> PMID:19453301; Spast<M1Gri>/Spast<+> PMID:19453301
- Gdap1 (ganglioside-induced differentiation-associated-protein 1): Gdap1<tm1.2Geno>/Gdap1<tm1.2Geno> PMID:25860513; Gdap1<tm1.1Ics>/Gdap1<tm1.1Ics> PMID:24480485
- Lama2 (laminin, alpha 2): Lama2<dy>/Lama2<dy> PMID:61889
- Kif17 (kinesin family member 17): Kif17<tm1Noh>/Kif17<tm1Noh> PMID:21521616
- Kif1b (kinesin family member 1B): Kif1b<tm1Noh>/Kif1b<+> PMID:11389829
- Mfn2 (mitofusin 2): Mfn2<tm1.1Balo>/Mfn2<tm1.1Balo> PMID:20335458; Mfn2<tm2Dcc>/Mfn2<tm2Dcc> PMID:20335458
- Plp1 (proteolipid protein (myelin) 1): Plp1<jp-rsh>/Y PMID:20091761
- Spg7 (SPG7, paraplegin matrix AAA peptidase subunit): Spg7<tm1Eir>/Spg7<tm1Eir> PMID:14722615
- Dpysl3 (dihydropyrimidinase-like 3): Dpysl3<Gt(IST14728H3)Tigm>/Dpysl3<Gt(IST14728H3)Tigm> PMID:25225289
- Mbp (myelin basic protein): Mbp<shi>/Mbp<shi> PMID:10460234
- Vps54 (VPS54 GARP complex subunit): Vps54<wr>/Vps54<wr> PMID:3947038
- Rhot1 (ras homolog family member T1): Rhot1<tm1d(EUCOMM)Wtsi>/Rhot1<tm1d(EUCOMM)Wtsi> PMID:27705781
- Dock3 (dedicator of cyto-kinesis 3): Dock3<tm1Dasc>/Dock3<tm1Dasc> PMID:19129390
- Mapt (microtubule-associated protein tau): Mapt<tm2.1Cole>/Mapt<tm2.1Cole> PMID:21492964
- Gan (giant axonal neuropathy): Gan<tm1Yany>/Gan<tm1Yany> PMID:16565160
- Gt(ROSA)26Sor (gene trap ROSA 26, Philippe Soriano): Gt(ROSA)26Sor<tm1.1(CAG-SPAST*C448Y)Baas>/Gt(ROSA)26Sor<tm1.1(CAG-SPAST*C448Y)Baas> PMID:30520996; Gt(ROSA)26Sor<tm1.1(CAG-SPAST*C448Y)Baas>/Gt(ROSA)26Sor<+> PMID:30520996
- Dync1h1 (dynein cytoplasmic 1 heavy chain 1): Dync1h1<Loa>/Dync1h1<Loa> PMID:12730604
- Nefm (neurofilament, medium polypeptide): Nefm<tm1Jpj>/Nefm<tm1Jpj> PMID:17005864
- Efhd2 (EF hand domain containing 2): Efhd2<tm1(KOMP)Vlcg>/Efhd2<tm1(KOMP)Vlcg> PMID:25133820
- Borcs7 (BLOC-1 related complex subunit 7): Borcs7<Q87X>/Borcs7<Q87X> PMID:30067980; Borcs7<tm1Bhk>/Borcs7<tm1Bhk> PMID:30067980
- Dst (dystonin): Dst<dt-27J>/Dst<dt-27J> PMID:12859670

Phenotype: abnormal axonal transport
any functional anomaly of the directed movement of organelles or vesicles along microtubules in nerve cell axons
Identifier: MP:0004768
Parent terms: is a abnormal neuron physiology
